# ZSCAN22 (zinc finger and SCAN domain containing 22)

Organism: Homo sapiens
Source: ChEA3 tissue library, heart
Content: genes co-expressed with the factor in samples of this tissue

Co-expressed genes (300):
PPP1R10, FAM193A, BRAP, ZSCAN25, ZNF746, FARP2, CREB3L2, HIVEP1, RNF34, BAZ1B, ATP6V0A2, ZNF473, POLR3C, HTT, MED1, DUSP11, PSTK, ZSWIM6, CSRNP2, DDX55, SLC35B4, PIP5K1A, POLR3B, POM121C, SYNRG,
LUZP1, ATXN2, PRPF8, RNF4, BRPF3, ZNF592, SP1, SGPL1, HLCS, USP42, SIMC1, ZNF134, CASP2, HEATR6, DHX8, NUP188, URB2, WDR20, ACACA, ZNF35, CEP89, AREL1, SENP5, CCDC6, PHF12,
SENP1, TLK2, RFX7, SLBP, NUP153, FAM120B, RNFT2, PRKD1, RNF111, SIN3A, DDX18, CHD8, CTNND1, KANSL1, ZNF318, CEP104, SETD2, SERTAD2, ZBED4, SLC37A3, YTHDF1, TTC17, MSH5, LPIN2, PTPN14,
KANSL2, POLR2D, KMT2D, ZNHIT6, DCAKD, ZNF623, DCLRE1B, TULP3, DRC2, ZBTB49, CSNK2A2, MAP3K12, ANKRD61, CRKL, BTBD7, KIAA0753, LSM12P1, ZCCHC14, R3HDM1, ZNF236, NOL9, DDX52, ZFHX2, HMGXB4, STAU1,
SLFNL1, SAP130, RAD54L2, ARHGAP32, PRDM10, DCDC2B, SCAF4, PIGCP1, DCTN5, ISG20L2, DIDO1, LETM2, PHAF1, CHAMP1, ZNF516, RPRD2, SEC16A, TAMM41, TIMM10B, RFT1, CNOT1, TJP1, SLC25A44, NCOA6, ANKLE2,
NUP98, C2orf42, ALG8, PHACTR4, UTP25, ZNF852, POM121, TGFBRAP1, UTP14A, TBP, ZNF317, EEF1AKMT3, JADE3, GLI2, NUP50, CHST11, DNAH10OS, RIOK1, FAM234B, NUP214, ZNF532, PRDM15, FRS2, RFFL, BCAS3,
ZNF207, TMEM184C, TTI1, EIF4G2, MAK, NSUN4, GATAD2B, CSTF3, TCP11L1, CCDC77, EXOSC6, XPO7, TMPPE, CAPRIN1, PWWP2A, FBXL14, CTD-2010I16.1, GLG1, RP11-598P20.3, PCDHGB7, CREBBP, ETV6, MID1, PRRC2C, TCF20,
USP7, WAPL, TRIM5, TMBIM6, TCTN1, MED17, NIPA2, POFUT3, DDX20, CDK13, RP11-792A8.3, TRAF3, DNAH10, CHD2, MTOR, ZBTB39, WDCP, IPO9, PAXIP1, RAB8A, RPS11P5, TET3, SLX4IP, RTL10, RFWD3,
ANKRD45, ANKRD11, RCOR1, TMEM39A, ZKSCAN5, ZXDB, SEC31A, NUP155, SEC24A, TAF2, ZNF16, NRP2, NKRF, ECD, GGCX, ZNF324, TENT4A, LARP1, DUSP12, C12orf43, RHOA, BTF3L4, MTMR2, WIPF2, ANAPC7,
TPM3P9, S100PBP, AKAP10, ZNF669, NEMP1, REST, DLG5, CEP164, RBSN, LUC7L, TRAPPC10, ITSN1, DDX31, SMG6, NFYA, EMC3-AS1, NIPBL, POGK, MED20, UTP20, PLEKHA8P1, KHDC1, SPDL1, ARID2, MIDEAS,
ANAPC1, DNAJC16, DCAF1, ZNF621, TPGS2, MED14, EP400, KLF3P1, TNKS, KMT5A, SLC31A1, DDX47, EIF2B1, RP11-288H12.3, RBM23, MSL2, SRFBP1, RAD18, TATDN2P2, CIT, ZBTB24, TSSK4, CTCF, FBXW8, CSE1L,
ODCP, RASSF8, SPRED2, ZFYVE9, GLI3, RIMOC1, BPNT2, FBLN7, RRP1B, ARHGAP35, GS1-124K5.12, AJUBA, AADAT, ANKRD17, HINFP, USP32, ZNF7, ETV5, OR7E7P, SMC1A, RPGRIP1L, VEZT, COPS7B, GPATCH8, WDR19
